ETOMIDATE
Homo sapiens, Probes & Drugs

Targets (6):
- CYP11B1 (cytochrome P450 family 11 subfamily B member 1): biochemical pActivity 9.3; cellular pActivity 9.3
- CYP11B2 (cytochrome P450 family 11 subfamily B member 2): biochemical pActivity 10.0; cellular pActivity 10.0
- CYP1A2 (cytochrome P450 family 1 subfamily A member 2): biochemical pActivity 5.3
- CYP3A4 (cytochrome P450 family 3 subfamily A member 4): biochemical pActivity 6.0
- LEF: biochemical pActivity 4.9
- RORC (RAR related orphan receptor C): biochemical pActivity 5.5
